propionate-CoA ligase activity
Pseudomonas aeruginosa PAO1, Gene Ontology annotations

Catalysis of the reaction: ATP + propanoate + CoA = AMP + diphosphate + propanoyl-CoA.

Identifier: GO:0050218
Parent terms: is a short-chain fatty acid-CoA ligase activity
Aspect: molecular function
Evidence codes: IBA biological aspect of ancestor

Genes annotated directly (1):
- PA3568 (propionyl-CoA synthetase): enables, IBA
